Organism: Xenopus tropicalis
Source: Gene Ontology annotations
Aspect: molecular function
Evidence codes: IBA biological aspect of ancestor; IEA electronic annotation

Genes annotated directly (1):
- pnpt1: enables, IEA; IBA

GO term: polyribonucleotide nucleotidyltransferase activity
Catalysis of the reaction: RNA(n+1) + phosphate = RNA(n) + a nucleoside diphosphate.
Identifier: GO:0004654
Parent terms: is a nucleotidyltransferase activity
